GO term: lyase activity
Species: Escherichia coli K-12
Database: Gene Ontology annotations
Description: Catalysis of the cleavage of C-C, C-O, C-N and other bonds by other means than by hydrolysis or oxidation, or conversely adding a group to a double bond. They differ from other enzymes in that two substrates are involved in one reaction direction, but only one in the other direction. When acting on the single substrate, a molecule is eliminated and this generates either a new double bond or a new ring.
Identifier: GO:0016829
Parent terms: is a catalytic activity
Child terms with annotated genes: protoporphyrin ferrochelatase activity (3); carbon-carbon lyase activity (73); carbon-oxygen lyase activity (77); carbon-nitrogen lyase activity (17); carbon-sulfur lyase activity (13); carbon-halide lyase activity (2); phosphorus-oxygen lyase activity (5); carbon phosphorus lyase activity (1); sirohydrochlorin ferrochelatase activity (1); protein-DNA covalent cross-linking activity (1)
Aspect: molecular function
Evidence codes: IBA biological aspect of ancestor; IDA direct assay; IEA electronic annotation

Genes annotated directly (5):
- trpA (tryptophan synthase subunit alpha): enables, IDA PMID:1899027
- deoC (deoxyribose-phosphate aldolase): enables, IDA PMID:6749498; IEA
- uxaA (D-altronate dehydratase): enables, IEA; IBA
- tnaA (tryptophanase): enables, IEA; IBA
- phnJ (carbon-phosphorus lyase core complex subunit PhnJ): enables, IDA PMID:22089136; IEA

Genes annotated directly: enables, IEA (27):
argH aspA cysK cysM dapA dgoA dsdA eda fbaB fumA fumB fumC garD lsrF ltaE nanA prpD purB rlpA thiC thrC trpB ttdA yagE ygeX
yihT yjhH

Further genes annotated to more specific terms (154):
aceA, acnA, acnB, adiA, allA, arnA, aroB, aroC, aroD, cadA, caiD, can, chaC, citE, citF, csdA, cyaA, cynS, cynT, cysG, cyuA, dcyD, dfp, dgoD, edd,
efeB, emtA, eno, eutB, eutC, fabA, fabZ, fadB, fadI, fadJ, fbaA, folB, folX, frlB, fsaA, fsaB, fucA, fumD, fumE, gadA, gadB, garL, gatY, gcl, gloA,
glyA, gmd, gudD, gudX, hchA, hemB, hemD, hemE, hemH, hisB, ilvA, ilvD, iscS, ispF, kbaY, ldcC, leuC, leuD, luxS, lysA, MadA, maeA, maeB, malY, menB,
menC, menH, metB, metC, mgsA, mhpD, mhpE, mltA, mltB, mltC, mltD, mltF, mltG, moaA, moaC, murQ, mutM, nanY, nei, nnr, nth, oxc, paaF, paaZ, pabA,
pabC, panD, pck, pheA, phr, ppc, prpB, psd, psuG, purK, pyrF, queD, queE, rfbB, rffG, rhaD, rhmD, ribB, rna, rspA, sbcB, scpB, sdaA, sdaB, sgbH,
slt, speA, speC, speD, speF, sufS, tcdA, tdcB, tdcG, thiH, trpC, trpD, trpE, ttdB, ubiC, ubiD, ubiX, ulaD, uxuA, yagF, yajL, ybhJ, ydjI, yedK, yfaU,
ygbL, yhbO, yjhG, ytfP
